Disease: Coffin-Siris syndrome 9
Species: Drosophila melanogaster
Database: Alliance of Genome Resources disease annotations
Description: An Coffin-Siris syndrome characterized by mild intellectual disability, dysmorphic facial features, hypertrichosis, microcephaly, growth deficiency, and hypoplastic fifth toenails that has material basis in an autosomal dominant mutation of the SOX11 gene on chromosome 2p25.2.
Identifier: DOID:0070057
Synonyms: autosomal dominant mental retardation 27; autosomal dominant non-syndromic intellectual disability 27; CSS9; IDDMOH; intellectual developmental disorder with microcephaly and with or without ocular malformations or hypogonadotropic hypogonadism; INTELLECTUAL DISABILITY, AUTOSOMAL DOMINANT 27
Parent terms: is a autosomal dominant intellectual developmental disorder; is a Coffin-Siris syndrome
Evidence codes: IEA electronic annotation

Associated genes (1):
- Sox14 (Sox box protein 14): implicated via orthology, IEA based on SOX11 (Hsa)
